U.la
Caenorhabditis elegans, Alliance of Genome Resources curated wild-type expression

post-embryonic cell of pedigree U.la

Identifier: WBbt:0007387
Parent terms: is a post-embryonic cell

Genes expressed here (1):
- efa-6 (Exchange factor for Arf-6): (Nematoda Life Stage, in situ reporter) PMID:30220571
